Organism: Bos taurus
Source: Gene Ontology annotations
Aspect: biological process
Evidence codes: IEA electronic annotation

Genes annotated directly (1):
- PROM1 (prominin 1): involved in, IEA

GO term: positive regulation of nephron tubule epithelial cell differentiation
Any process that activates or increases the frequency, rate or extent of nephron tubule epithelial cell differentiation.
Identifier: GO:2000768
Parent terms: is a positive regulation of epithelial cell differentiation; is a regulation of nephron tubule epithelial cell differentiation
Regulates: positively regulates nephron tubule epithelial cell differentiation
